GO term: D-xylose catabolic process
Species: Drosophila melanogaster
Database: Gene Ontology annotations
Description: The chemical reactions and pathways resulting in the breakdown of D-xylose, a naturally occurring plant polysaccharide.
Identifier: GO:0042843
Synonyms: D-xylose breakdown; D-xylose catabolism; D-xylose degradation
Parent terms: is a pentose catabolic process; is a D-xylose metabolic process
Aspect: biological process
Evidence codes: IBA biological aspect of ancestor; ISS sequence or structural similarity

Genes annotated directly (3):
- CG13280 (uncharacterized protein): involved in, ISS; IBA
- CG3597 (uncharacterized protein): involved in, ISS; IBA
- CG3609 (uncharacterized protein): involved in, ISS; IBA
